Gene list: plp2
Organism: Homo sapiens
Source: Harmonizome dataset GeneRIF Biological Term Annotations
Set type: biological term
Association: gene-biological term associations from literature-supported statements describing functions of genes
Measurement: association by literature curation
proteolipid protein 2 (colonic epithelium-enriched). This gene encodes an integral membrane protein that localizes to the endoplasmic reticulum in colonic epithelial cells. The encoded protein can multimerize and may function as an ion channel. A polymorphism in the promoter of this gene may be linked to an increased risk of X-linked mental retardation. A pseudogene of this gene is found on chromosome 5. [provided by RefSeq, Jan 2010] (NCBI Entrez Gene Database, 5355)

Genes (5):
PDCL3 RAB5C TPD52 PLP2 TBK1
